Organism: Homo sapiens
Source: Harmonizome dataset GAD Gene-Disease Associations
Set type: disease
Association: gene-disease associations curated from genetic association studies
Measurement: genetic association by data aggregation from genome-wide association and other genetic association studies

Genes (8):
ARG1, CXCL8, IL10, IL1B, IL6, PTGS2, TGFB1, TNF

Gene list: helicobacter infections; inflammation; precancerous conditions; stomach neoplasms
disease cluster belonging to disease group cancer (Genetic Association Database)
